Organism: Homo sapiens
Source: Enrichr library Rummagene signatures
Set type: gene sets mined from supplementary tables of open-access papers
Resource: https://rummagene.com/

Labelled up (95):
ZNF574 GJC1 TMSB15A SLC1A3 COL1A2 CRX MUC4 LPIN1 PMAIP1 ZSWIM1 ANGPT2 IRS1 PTGIS SERTAD2 CREB5 SALL2 FGFR1 WFDC3 SYPL2 PELI1 MATN2 COL3A1 ZFTA SHROOM3 RFTN1
CALHM5 KIAA1217 TNFRSF8 SPOCD1 BMP4 TMEM200B SNX18 VWA5A CYP1B1 CCDC40 JUP TCF7 PELI2 ANGPT4 MTNR1B ABLIM1 THSD4 RDH10 FAT4 PRSS35 SEMA4C TUB RTN1 ARNT2 CENPI
HIVEP1 TSHZ3 PHLDB2 ARHGAP23 IL23R MYO18B PAK3 SCARA3 FYN MYO7A HAP1 POLR2M KLRC4-KLRK1 ZNF566 ANKRD28 NCALD CNTFR BARD1 AKR7A2 GCOM1 MYZAP AKR7L KLF5 RGS7 SGMS2
ETS1 PCDHGA4 ST14 PCDHGB5 KLRK1 NEXN CD207 AKR7A3 USP44 RBPMS SYDE2 DACT1 ASAP2 BAALC MMP14 CHAC1 MAFG ZBTB7C P3H2 PPM1J

Gene list: PMC8186667-Table 1.XLSX-94 Methylation Affcted Genes-94 Hypo-Methylation-Affected Up-Regulated Genes
Study: PMC8186667
